Organism: Homo sapiens
Source: Harmonizome dataset Sanger Dependency Map Cancer Cell Line Proteomics
Set type: cell line
Association: gene-cell line associations by differential expression of genes across cell lines
Measurement: protein expression by mass spectrometry

Higher abundance (99):
PPP6R1, EWSR1, STAT1, TOX, APC2, PEPD, RAB27B, RHOA, CSK, ARHGAP15, LYPLA1, HPRT1, ASF1A, FNBP1, EIF4EBP1, IQGAP2, NHSL3, PLCB2, STK10, VAMP8, PVR, ARRB1, UBE2L6, TK1, NDE1,
PAG1, TSLIG3B, PRRC2B, POLB, PKN1, PPM1F, ATP6V0A2, ERCC6L, RHOG, FKBP1A, IMPA1, DEF6, ACTR6, UBE2V2, ASH2L, DNAJC9, SRP14, FERMT1, DHFR, GSDMD, PSMB9, THBS1, CMPK2, SMIM24, HGH1,
ZNF22, AKR1A1, NES, MORC4, NIBAN2, MCM4, LCP2, CAPZB, ABRACL, LYN, STK26, CAPZA1, LOC100507393, NHERF1, TPT1, TCEA1, CSF3, RBBP7, MAN2B1, CHEK1, SH3BGRL, NDFIP1, PRAM1, RGS10, LRRFIP1,
CCDC7, LIG1, MAPK14, CORO1A, RBBP4, CNPY3, BKGD, MBNL1, SERPINB1, FKBP4, PTPN6, DUT, FABP5, MTDH, ITGAM, ARHGAP25, NFKB2, MTHFD1, MOB2, IL16, AGK, ZNF706, MAX, ITGB2

Lower abundance (99):
OCIAD2, PELO, NR2C2, SDF2, WIPI2, DOCK7, MET, MIOS, VKORC1L1, PARS2, ATP11C, GCAT, CTNND1, MRPL38, PIEZO1, CS, CDK5RAP3, IFT140, RPUSD3, SLC27A4, SLC25A24, FKBP10, WDFY1, MRPL41, BPIFB2,
STX18, PLIN2, PHACTR4, PDLIM5, MRPS30, CDCA3, CHAF1A, MOGS, FLOT1, YME1L1, BUD31, TJP2, MRPL55, ISCU, CD3D, PELP1, BAG3, TCN2, GRPEL1, MYO15A, RALBP1, EED, NSUN4, LOC105373020, VTI1B,
HECTD3, ZKSCAN1, DDX55, KNOP1, KLC4, TM9SF3, ERGIC3, GK, HSPA9, YIPF4, AP3S2, ECE1, STX16, MCL1, MRPL24, PIGT, XXYLT1, SSBP1, PLAG1, MLH1, LOC100129636, RRAS, GRSF1, QSOX2, HIP1R,
MYO7A, GGA3, LLGL2, TBL3, MRPS17, GSK3A, SHMT2, PBXIP1, TCOF1, PDIA4, KIF13B, GLE1, TARBP2, TIMELESS, MRPL37, NCBP1, SAR1A, ZBTB7A, STAG1, NUP54, TMED7, COG8, SLC25A10, RMDN3

Gene set: KG-1
cell line derived from Acute Myeloid Leukemia Tumour (Cell Model Passports, SIDM00785)
Link: https://cellmodelpassports.sanger.ac.uk/passports/SIDM00785
